Potocki-Lupski syndrome
Rattus norvegicus, Alliance of Genome Resources disease annotations

A chromosomal duplication syndrome characterized by hypotonia, failure to thrive, mental retardation, pervasive developmental disorders and congenital anomalies that has material basis in contiguous gene syndrome caused by duplication of chromosome 17p11.2.

Identifier: DOID:0060853
Synonyms: 17p11.2 microduplication syndrome; chromosome 17p11.2 duplication syndrome; chromosome 17, trisomy 17p11 2; duplication 17p11.2 syndrome; duplication 17p11 2; Potocki-Lupski syndrome (dup(17)(p11.2p11.2))
Parent terms: is a Trisomy; is a Multiple Abnormalities
Evidence codes: IEA electronic annotation

Associated genes (1):
- Rai1 (retinoic acid induced 1): implicated via orthology, IEA based on Rai1 (Mmu)
